Intestinal adenocarcinoma
Homo sapiens, DisGeNET, all sources

UMLS: C0948209
Class: Neoplastic Process

Score below 0.1, mostly text-mined (10):
- KRAS (KRas proto-oncogene, GTPase)
- IDH1 (isocitrate dehydrogenase (NADP(+)) 1)
- APC (APC regulator of Wnt signaling pathway)
- CDH1 (cadherin 1)
- ERBB2 (erb-b2 receptor tyrosine kinase 2)
- IDH2 (isocitrate dehydrogenase (NADP(+)) 2)
- MYC (MYC proto-oncogene, bHLH transcription factor)
- CD274 (CD274 molecule)
- LIN28A (lin-28 RNA binding posttranscriptional regulator A)
- CABLES1 (Cdk5 and Abl enzyme substrate 1)
